# c-di-GMP signaling

Organism: Gallus gallus
Source: Gene Ontology annotations
Aspect: biological process
Evidence codes: IEA electronic annotation

Any process that mediates the transfer of information from one cell to another using c-di-GMP as the signal.

Genes annotated directly (2):
- NPPC (natriuretic peptide C): involved in, IEA
- NPR2 (natriuretic peptide receptor 2): involved in, IEA

Identifier: GO:0061939
Synonyms: 3',5'-cyclic di-GMP signaling; cyclic di-(3':5')-guanosine monophosphate signaling; cyclic di-GMP signaling; cyclic diguanylate signaling
Parent terms: is a cell-cell signaling
